microRNA set: FAM127A
Species: Homo sapiens
Database: miEAA, NPInter mature

microRNAs (31):
- hsa-miR-196b-3p
- hsa-miR-2278
- hsa-miR-888-3p
- hsa-miR-877-3p
- hsa-miR-124-3p
- hsa-miR-142-3p
- hsa-miR-653-5p
- hsa-miR-3129-5p
- hsa-miR-149-3p
- hsa-miR-766-3p
- hsa-miR-892a
- hsa-miR-105-3p
- hsa-miR-223-3p
- hsa-miR-505-3p
- hsa-miR-196a-3p
- hsa-miR-632
- hsa-miR-298
- hsa-miR-1909-3p
- hsa-miR-190a-5p
- hsa-miR-1324
- hsa-miR-4288
- hsa-miR-506-3p
- hsa-miR-658
- hsa-miR-1231
- hsa-miR-376c-3p
- hsa-miR-452-3p
- hsa-miR-1252-5p
- hsa-miR-548u
- hsa-miR-4256
- hsa-miR-654-3p
- hsa-miR-628-3p
